# mucopolysaccharidosis type 2, severe form

Organism: Homo sapiens
Source: GenCC gene-disease validity submissions

Genes (1):
- IDS (iduronate 2-sulfatase): supportive (x-linked, Orphanet)

Identifier: MONDO:0016315
